# ssrna

Organism: Homo sapiens
Source: Harmonizome dataset GeneRIF Biological Term Annotations
Set type: biological term
Association: gene-biological term associations from literature-supported statements describing functions of genes
Measurement: association by literature curation

Genes (17):
PIM3, UPF1, IKBKG, TNF, IL12A, IFIH1, IRF3, IFNG, PARP1, FTO, NFKB1, TLR8, DICER1, RIGI, MAVS, TLR7, EIF2AK2
